# pvalue

Organism: Homo sapiens
Source: Harmonizome dataset GeneRIF Biological Term Annotations
Set type: biological term
Association: gene-biological term associations from literature-supported statements describing functions of genes
Measurement: association by literature curation

Genes (27):
- TGFBR2 (transforming growth factor beta receptor 2)
- GSTT1 (glutathione S-transferase theta 1)
- GGH (gamma-glutamyl hydrolase)
- BCL11A (BCL11 transcription factor A)
- AGFG1 (ArfGAP with FG repeats 1)
- GSTM1 (glutathione S-transferase mu 1)
- MIR137 (microRNA 137)
- KRAS (KRas proto-oncogene, GTPase)
- FPGS (folylpolyglutamate synthase)
- SLC1A1 (solute carrier family 1 member 1)
- DUSP4 (dual specificity phosphatase 4)
- GCKR (glucokinase regulator)
- TRAF1 (TNF receptor associated factor 1)
- DRD3 (dopamine receptor D3)
- AXIN1 (axin 1)
- PCLO (piccolo presynaptic cytomatrix protein)
- EDNRA (endothelin receptor type A)
- HLA-DQB1 (major histocompatibility complex, class II, DQ beta 1)
- SMYD3 (SET and MYND domain containing 3)
- MEIS1 (Meis homeobox 1)
- PDIA2 (protein disulfide isomerase family A member 2)
- UMOD (uromodulin)
- CSK (C-terminal Src kinase)
- SLC6A4 (solute carrier family 6 member 4)
- ENG (endoglin)
- SHROOM3 (shroom family member 3)
- GRM7 (glutamate metabotropic receptor 7)
